negative regulation of single stranded viral RNA replication via double stranded DNA intermediate
Gallus gallus, Gene Ontology annotations

Any process that stops, prevents, or reduces the frequency, rate or extent of single stranded viral RNA replication via double stranded DNA intermediate.

Identifier: GO:0045869
Synonyms: down regulation of retroviral genome replication; down-regulation of retroviral genome replication; downregulation of retroviral genome replication; negative regulation of retroviral genome replication
Parent terms: is a negative regulation of viral genome replication; is a regulation of single stranded viral RNA replication via double stranded DNA intermediate; is a negative regulation of RNA biosynthetic process
Regulates: negatively regulates single stranded viral RNA replication via double stranded DNA intermediate
Aspect: biological process
Evidence codes: IBA biological aspect of ancestor; IEA electronic annotation

Genes annotated directly (2):
- AICDA (activation induced cytidine deaminase): involved in, IBA
- INPP5K (inositol polyphosphate-5-phosphatase K): involved in, IEA
